# Obesity

Organism: Homo sapiens
Source: Harmonizome dataset ClinVar Gene-Phenotype Associations 2025
Set type: phenotype
Association: gene-phenotype associations by crowd-sourced curation
Measurement: genetic association by literature curation

An eating-related disorder in which excess body fat has accumulated to such an extent that health may be negatively affected. It is commonly defined as a body mass index (weight divided by height squared) of 30 kg/m2 or higher.. A status with BODY WEIGHT that is grossly above the acceptable or desirable weight, usually due to accumulation of excess FATS in the body. The standards may vary with age, sex, genetic or cultural background. In the BODY MASS INDEX, a BMI greater than 30.0 kg/m2 is considered obese, and a BMI greater than 40.0 kg/m2 is considered morbidly obese (MORBID OBESITY). (Experimental Factor Ontology, EFO_0001073)

Genes (23):
KCNH2, LEPROT, MC4R, ARID1A, SLC9A7, NTRK2, ADRB3, PPARG, AGRP, ENPP1, GHRL, AMER1, TBX3, UCP3, SOS1, POMC, SHH, KAT6B, DDHD2, POLGARF, NR0B2, SCN1A, GLDC

